Organism: Homo sapiens
Source: miEAA, NPInter mature

microRNAs (1):
hsa-miR-485-3p

microRNA set: TMEM80
